Organism: Candidozyma auris
Source: Gene Ontology annotations
Aspect: cellular component
Evidence codes: IEA electronic annotation

Genes annotated directly (1):
- B9J08_004302: part of, IEA

GO term: CST complex
A complex formed by the association of Cdc13 (CTC1 in mammals) with Stn1 in yeast (OBFC1 in mammals) and Ten1 protein (also TEN1 in mammals) with single-stranded telomeric DNA. The CST complex plays a role in telomere protection.
Identifier: GO:1990879
Parent terms: is a nuclear telomere cap complex
